Organism: Mus musculus
Source: Gene Ontology annotations
Aspect: biological process
Evidence codes: IBA biological aspect of ancestor; IDA direct assay; IEA electronic annotation; IMP mutant phenotype; ISO sequence orthology

Genes annotated directly (3):
- Tafa1 (TAFA chemokine like family member 1): involved in, IDA PMID:29799787; IBA
- Lrrk2 (leucine-rich repeat kinase 2): involved in, IEA; ISO
- Six3 (sine oculis-related homeobox 3): involved in, IMP PMID:22071110

Further genes annotated to more specific terms (37):
- Aspm (abnormal spindle microtubule assembly)
- Bdnf (brain derived neurotrophic factor)
- Bex1 (brain expressed X-linked 1)
- Cd24a (CD24a antigen)
- Ctnna1 (catenin alpha 1)
- Ctnnb1 (catenin beta 1)
- Cx3cl1 (C-X3-C motif chemokine ligand 1)
- Cx3cr1 (C-X3-C motif chemokine receptor 1)
- Dct (dopachrome tautomerase)
- Disc1 (disrupted in schizophrenia 1)
- Dmrta2 (doublesex and mab-3 related transcription factor like family A2)
- Drd2 (dopamine receptor D2)
- Foxg1 (forkhead box G1)
- Fzd3 (frizzled class receptor 3)
- Gli3 (GLI-Kruppel family member GLI3)
- Hif1a (hypoxia inducible factor 1, alpha subunit)
- Kctd11 (potassium channel tetramerisation domain containing 11)
- Kdm1a (lysine (K)-specific demethylase 1A)
- Mapk8 (mitogen-activated protein kinase 8)
- Nf1 (neurofibromin 1)
- Notch1 (notch 1)
- Otp (orthopedia homeobox)
- Pax6 (paired box 6)
- Prl2c2 (prolactin family 2, subfamily c, member 2)
- Ptn (pleiotrophin)
- Shh (sonic hedgehog signaling molecule)
- Smarcd3 (SWI/SNF related BAF chromatin remodeling complex subunit D3)
- Smo (smoothened, frizzled class receptor)
- Sox10 (SRY (sex determining region Y)-box 10)
- Sox2 (SRY (sex determining region Y)-box 2)
- Tgfb1 (transforming growth factor, beta 1)
- Trp53 (transformation related protein 53)
- Vax1 (ventral anterior homeobox 1)
- Vegfa (vascular endothelial growth factor A)
- Vegfc (vascular endothelial growth factor C)
- Wdr62 (WD repeat domain 62)
- Zfp335 (zinc finger protein 335)

GO term: regulation of neuroblast proliferation
Any process that modulates the frequency, rate or extent of neuroblast proliferation.
Identifier: GO:1902692
Parent terms: is a regulation of neural precursor cell proliferation
Regulates: regulates neuroblast proliferation
Child terms with annotated genes: positive regulation of neuroblast proliferation (28); negative regulation of neuroblast proliferation (9)
